GO term: negative regulation of mitochondrial membrane permeability involved in apoptotic process
Species: Drosophila melanogaster
Database: Gene Ontology annotations
Description: Any negative regulation of mitochondrial membrane permeability that is involved in apoptotic process.
Identifier: GO:1902109
Synonyms: negative regulation of mitochondrial membrane permeability involved in apoptotic cell death; negative regulation of mitochondrial membrane permeability involved in apoptotic programmed cell death; negative regulation of mitochondrial membrane permeability involved in programmed cell death by apoptosis; negative regulation of transport across mitochondrial membrane involved in apoptotic cell death; negative regulation of transport across mitochondrial membrane involved in apoptotic process; negative regulation of transport across mitochondrial membrane involved in apoptotic programmed cell death
Parent terms: is a negative regulation of mitochondrial membrane permeability; is a regulation of mitochondrial membrane permeability involved in apoptotic process
Aspect: biological process
Evidence codes: ISS sequence or structural similarity

Genes annotated directly (1):
- yip2 (yippee interacting protein 2): involved in, ISS
